Organism: Mus musculus
Source: Gene Ontology annotations
Aspect: biological process
Evidence codes: ISO sequence orthology

Genes annotated directly (1):
- Hdac6 (histone deacetylase 6): involved in, ISO

GO term: positive regulation of tubulin deacetylation
Any process that increases the frequency, rate or extent of tubulin deacetylation. Tubulin deacetylation is the removal of an acetyl group from a protein amino acid.
Identifier: GO:0090044
Parent terms: is a regulation of tubulin deacetylation; is a positive regulation of protein deacetylation
Regulates: positively regulates tubulin deacetylation
